PMC3935308 F2
Homo sapiens, Enrichr library PFOCR Pathways 2023

Study: PMC3935308
Set type: genes read from a pathway figure of a published paper
Resource: https://pfocr.wikipathways.org/

Genes (22):
- FES (FES proto-oncogene, tyrosine kinase)
- LYN (LYN proto-oncogene, Src family tyrosine kinase)
- JAK2 (Janus kinase 2)
- RELA (RELA proto-oncogene, NF-kB subunit)
- HCK (HCK proto-oncogene, Src family tyrosine kinase)
- NFKB2 (nuclear factor kappa B subunit 2)
- STAT4 (signal transducer and activator of transcription 4)
- CISH (cytokine inducible SH2 containing protein)
- BTK (Bruton tyrosine kinase)
- RELB (RELB proto-oncogene, NF-kB subunit)
- NFKBIA (NFKB inhibitor alpha)
- MYC (MYC proto-oncogene, bHLH transcription factor)
- GAB2 (GRB2 associated binding protein 2)
- AKT1 (AKT serine/threonine kinase 1)
- SRC (SRC proto-oncogene, non-receptor tyrosine kinase)
- UNK (unk zinc finger)
- FYN (FYN proto-oncogene, Src family tyrosine kinase)
- TEC (tec protein tyrosine kinase)
- CRLF2 (cytokine receptor like factor 2)
- JAK1 (Janus kinase 1)
- LCK (LCK proto-oncogene, Src family tyrosine kinase)
- TSLP (thymic stromal lymphopoietin)
